Organism: Danio rerio
Source: ZFIN single-gene phenotypes, by affected structure or process
Aspect: biological process

Genes whose perturbation gives this phenotype (7):
- stk11 (serine/threonine kinase 11): (decreased rate) WT + MO2-stk11 ZDB-PUB-101011-52; (increased rate) WT + MO2-stk11 ZDB-PUB-101011-52
- clint1a (clathrin interactor 1a): (increased rate) AB + MO2-clint1a ZDB-PUB-090706-18; (increased rate) clint1a<hi1520Tg/hi1520Tg> (AB) ZDB-PUB-090706-18
- ptbp1a (polypyrimidine tract binding protein 1a): (increased occurrence) ptbp1a<p50ada/p50ada> (AB) ZDB-PUB-090217-11; (increased occurrence) ptbp1a<p50ada/p50ada> (TU) ZDB-PUB-090217-11
- foxg1a (forkhead box G1a): (disrupted) TL + MO1-foxg1a ZDB-PUB-080519-6
- swd: (decreased occurrence) swd<p75fm/p75fm> ZDB-PUB-110103-15
- trpm7 (transient receptor potential cation channel, subfamily M, member 7): (decreased occurrence) AB + MO2-trpm7 ZDB-PUB-110103-15; (decreased occurrence) trpm7<b508/b508> ZDB-PUB-110103-15
- axin1 (axin 1): (increased occurrence) axin1<tm213/tm213> ZDB-PUB-130402-16; (increased occurrence) axin1<tm213/tm213> ZDB-PUB-101011-48

Further genes annotated to more specific terms (18):
- arhgef7b (Rho guanine nucleotide exchange factor 7b)
- fgl1b (fibrinogen like 1B)
- foxe3 (forkhead box E3)
- gfer (growth factor, augmenter of liver regeneration (ERV1 homolog, S. cerevisiae))
- grna (granulin a)
- hif1an (hypoxia inducible factor 1 subunit alpha inhibitor)
- igf2bp1 (insulin like growth factor 2 mRNA binding protein 1)
- lepr (leptin receptor)
- lmo2 (LIM domain only 2 (rhombotin-like 1))
- mcamb (melanoma cell adhesion molecule b)
- mmp23bb (matrix metallopeptidase 23bb)
- mnx1 (motor neuron and pancreas homeobox 1)
- nrarpa (NOTCH regulated ankyrin repeat protein a)
- nrarpb (NOTCH regulated ankyrin repeat protein b)
- ntn1a (netrin 1a)
- pdx1 (pancreatic and duodenal homeobox 1)
- vegfc (vascular endothelial growth factor c)
- zfyve9a (zinc finger, FYVE domain containing 9a)

Phenotype: epithelial cell proliferation
The multiplication or reproduction of epithelial cells, resulting in the expansion of a cell population. Epithelial cells make up the epithelium, the covering of internal and external surfaces of the body, including the lining of vessels and other small cavities. It consists of cells joined by small amounts of cementing substances.
Identifier: GO:0050673
Parent terms: is a cell population proliferation
Child terms with annotated genes: endothelial cell proliferation (8); type B pancreatic cell proliferation (3); hepatocyte proliferation (6); lens epithelial cell proliferation (1)
